# CAS-1

Organism: Homo sapiens
Source: Harmonizome dataset Sanger Dependency Map Cancer Cell Line Proteomics
Set type: cell line
Association: gene-cell line associations by differential expression of genes across cell lines
Measurement: protein expression by mass spectrometry

cell line derived from Glioblastoma Tumour (Cell Model Passports, SIDM00212)

Higher abundance (100):
MYH14, EPN2, ANKRD54, FN1, FAP, SLC4A7, RAB23, FOSL2, PFKM, AP2M1, ACTN1, OSBPL11, AP2B1, COL6A1, P3H1, ATP2B3, TM9SF4, SEC61G, ITIH3, PICALM, GPX8, TMX3, CUL4B, CYB5R3, SDF2,
RAB32, TEX10, SCYL1, FABP6, COL6A2, MRC2, LMF2, HACL1, RAB25, CENPF, APMAP, TGFBI, RAB5C, THY1, COL1A1, ATP2B1, CHD1L, MAP2K6, MMP14, CLTC, CWF19L1, NID2, CALD1, KRT9, DAD1,
CXCR4, A1CF, MYLK, LRRC7, MFGE8, SUGP2, GLB1, RABAC1, ITGA5, EPN3, NDUFAF1, TPM4, GSTZ1, HMOX1, CD81, NRP2, EOGT, ACTA1, AP2S1, TBC1D13, NPR2, ZNF598, TTF2, TCIRG1, SLC39A7,
MYH9, RALYL, ALDH1B1, ALAD, COL6A3, TPM2, OFD1, TTC3, P4HA2, TPM1, GLIPR2, KNOP1, CTSA, DNAJB11, LARS2, HSPG2, TNC, AP2A1, BAZ2A, MYOZ2, ADA, LOC105373020, ZBTB18, FBLN1, ITIH2

Lower abundance (97):
GFPT1 GPHN ANKRD17 NFKB2 VPS16 GMPR2 BAG6 CMTR1 MAP2K2 CENPM CTBP2 SH3GLB2 YTHDF2 TXNL4A PPP1R10 IPO9 VANGL1 SYNE2 CDK1 PKP4 RBBP6 PARD3B CACTIN SCAF1 DERA
NFATC2IP PPCS SUMO1 PQBP1 RNF113A VCPIP1 HINT3 PRDM10 XYLT1 TSEN34 AKAP17A ANK2 SRP14 TTLL12 SUPT5H PPIL4 RPS28 AMACR SORCS2 UBE2K TAF5 DNTTIP2 NCAPG GPR180 ACP1
PCNP MPI MED6 EPS8L2 DDX55 C1orf35 TSNAX CIAO1 PCBP1 EIF2B2 PIAS4 CA12 MORC4 CUL3 PRIM1 NAA40 DOCK7 PGM5 KIF16B TMPO MAP2K7 SPC25 RPS25 TADA2B MIR513A1
RPL38 IRF3 CCNB1 NFKB1 UBE2O POP7 PTPRN2 MMP3 UBR7 CSNK1A1 PSMF1 BAIAP2L1 TBCE SNX15 TGFBR1 SUMO2 CACYBP SRP9 RAB28 GABPA NCAPD2 BCL10

Link: https://cellmodelpassports.sanger.ac.uk/passports/SIDM00212
